# regulation of cell communication by electrical coupling (GO:0010649)

Organism: Mus musculus
Source: miEAA, GO Annotations indirect mature

microRNAs (23):
- mmu-miR-146a-3p
- mmu-miR-7b-5p
- mmu-miR-30e-5p
- mmu-miR-19b-3p
- mmu-miR-425-5p
- mmu-miR-222-3p
- mmu-miR-466q
- mmu-miR-1a-3p
- mmu-miR-466f-3p
- mmu-miR-145a-5p
- mmu-miR-144-3p
- mmu-miR-669c-3p
- mmu-miR-16-1-3p
- mmu-miR-206-3p
- mmu-miR-181a-5p
- mmu-miR-324-3p
- mmu-miR-8118
- mmu-miR-467f
- mmu-miR-24-3p
- mmu-miR-672-3p
- mmu-miR-503-3p
- mmu-miR-7212-3p
- mmu-miR-146a-5p
